GO term: Wnt receptor activity
Species: Gallus gallus
Database: Gene Ontology annotations
Description: Combining with a Wnt protein and transmitting the signal across the plasma membrane to initiate a change in cell activity.
Identifier: GO:0042813
Synonyms: Wnt-activated receptor activity
Parent terms: is a transmembrane signaling receptor activity
Aspect: molecular function
Evidence codes: IBA biological aspect of ancestor; IEA electronic annotation; ISO sequence orthology; ISS sequence or structural similarity

Genes annotated directly (2):
- FZD4 (frizzled class receptor 4): enables, IEA; IBA; ISO PMID:11044615
- FZD5 (frizzled class receptor 5): enables, IBA

Genes annotated directly: enables, IBA; IEA (6):
- FZD1 (frizzled class receptor 1)
- FZD2 (frizzled class receptor 2)
- FZD3 (frizzled class receptor 3)
- FZD6 (frizzled class receptor 6)
- FZD7 (frizzled class receptor 7)
- FZD8 (frizzled class receptor 8)

Genes annotated directly: enables, IEA (6):
- FZD10 (frizzled class receptor 10)
- FZD9 (frizzled class receptor 9)
- LRP5 (LDL receptor related protein 5)
- LRP6 (LDL receptor related protein 6)
- PKD1 (polycystin 1, transient receptor potential channel interacting)
- ROR1 (receptor tyrosine kinase like orphan receptor 1)

Shown not to apply (1):
- TSPAN12 (tetraspanin 12): enables, ISS
